glyoxylate metabolic process
Arabidopsis thaliana, Gene Ontology annotations

The chemical reactions and pathways involving glyoxylate, the anion of glyoxylic acid, HOC-COOH.

Identifier: GO:0046487
Synonyms: glyoxylate metabolism
Parent terms: is a aldehyde metabolic process; is a monocarboxylic acid metabolic process
Child terms with annotated genes: glyoxylate cycle (3); glyoxylate catabolic process (2)
Aspect: biological process
Evidence codes: IMP mutant phenotype

Genes annotated directly (1):
- SCP2 (sterol carrier protein 2): acts upstream of or within, IMP PMID:18687588

Further genes annotated to more specific terms (5):
AAE7, AGT, AGT2, ICL, MLS
